GO term: pattern recognition receptor signaling pathway
Species: Canis lupus familiaris
Database: Gene Ontology annotations
Description: The series of molecular signals initiated by a ligand binding to a pattern recognition receptor (PRR), and ending with the regulation of a downstream cellular process, e.g. transcription. PRRs bind pathogen-associated molecular pattern (PAMPs), structures conserved among microbial species, or damage-associated molecular pattern (DAMPs), endogenous molecules released from damaged cells.
Identifier: GO:0002221
Synonyms: pathogen receptor signaling pathway; pathogen receptor signalling pathway; PRR signaling pathway
Parent terms: is a innate immune response-activating signaling pathway
Child terms with annotated genes: toll-like receptor signaling pathway (26); cell surface pattern recognition receptor signaling pathway (26); cytoplasmic pattern recognition receptor signaling pathway (34)
Aspect: biological process
Evidence codes: IBA biological aspect of ancestor; IEA electronic annotation

Genes annotated directly (3):
- LACC1 (laccase domain multifunctional purine nucleosidase 1): involved in, IBA; IEA
- NOD1 (nucleotide binding oligomerization domain containing 1): involved in, IBA; IEA
- NOD2 (nucleotide binding oligomerization domain containing 2): involved in, IBA; IEA

Genes annotated directly: involved in, IEA (5):
- LY96 (lymphocyte antigen 96)
- HMGB1 (high mobility group box 1)
- RNF144A (ring finger protein 144A)
- INAVA (innate immunity activator)
- CGAS (cyclic GMP-AMP synthase)

Further genes annotated to more specific terms (60):
- TLR9 (toll like receptor 9)
- IRAK2 (interleukin 1 receptor associated kinase 2)
- TLR7 (toll like receptor 7)
- DHX58 (DExH-box helicase 58)
- IPO5 (importin 5)
- UNC93B1 (unc-93 homolog B1, TLR signaling regulator)
- LRTM1 (leucine rich repeats and transmembrane domains 1)
- BCL10 (BCL10 immune signaling adaptor)
- S100A14 (S100 calcium binding protein A14)
- ALPK1 (alpha kinase 1)
- MYD88 (MYD88 innate immune signal transduction adaptor)
- HAVCR2 (hepatitis A virus cellular receptor 2)
- OAS1 (2'-5'-oligoadenylate synthetase 1)
- RNF135 (ring finger protein 135)
- PHB1 (prohibitin 1)
- PYCARD (PYD and CARD domain containing)
- TLR2 (toll like receptor 2)
- IFIH1 (interferon induced with helicase C domain 1)
- TIRAP (TIR domain containing adaptor protein)
- TRIM25 (tripartite motif containing 25)
- RIPK2 (receptor interacting serine/threonine kinase 2)
- TLR8 (toll like receptor 8)
- NLRP6 (NLR family pyrin domain containing 6)
- IRAK1 (interleukin 1 receptor associated kinase 1)
- TNIP2 (TNFAIP3 interacting protein 2)
- PRKCE (protein kinase C epsilon)
- TRIL (TLR4 interactor with leucine rich repeats)
- NFKBIZ (NFKB inhibitor zeta)
- PIK3AP1 (phosphoinositide-3-kinase adaptor protein 1)
- TLR3 (toll like receptor 3)
- TICAM2 (toll like receptor adaptor molecule 2)
- FFAR2 (free fatty acid receptor 2)
- CHUK (component of inhibitor of nuclear factor kappa B kinase complex)
- NFKBIA (NFKB inhibitor alpha)
- CLPB (ClpB family mitochondrial disaggregase)
- LRRC19 (leucine rich repeat containing 19)
- TIFAB (TIFA inhibitor)
- PLCG2 (phospholipase C gamma 2)
- MAVS (mitochondrial antiviral signaling protein)
- TRAF3IP3 (TRAF3 interacting protein 3)
- CARD8 (caspase recruitment domain family member 8)
- NR1H4 (nuclear receptor subfamily 1 group H member 4)
- TLR5 (toll like receptor 5)
- RAB11FIP2 (RAB11 family interacting protein 2)
- ECSIT (ECSIT signaling integrator)
- MAPKAPK2 (MAPK activated protein kinase 2)
- OAS3 (2'-5'-oligoadenylate synthetase 3)
- TIFA (TRAF interacting protein with forkhead associated domain)
- TICAM1 (TIR domain containing adaptor molecule 1)
- IRF3 (interferon regulatory factor 3)
- MAPKAPK3 (MAPK activated protein kinase 3)
- SYK (spleen associated tyrosine kinase)
- CD14 (CD14 molecule)
- RPS6KA3 (ribosomal protein S6 kinase A3)
- NLRP1 (NLR family pyrin domain containing 1)
- TLR1 (toll like receptor 1)
- TLR4 (toll like receptor 4)
- LBP (lipopolysaccharide binding protein)
- AP3B1 (adaptor related protein complex 3 subunit beta 1)
- RELA (RELA proto-oncogene, NF-kB subunit)
